# heme biosynthetic process (GO:0006783)

Organism: Mus musculus
Source: miEAA, GO Annotations indirect mature

microRNAs (60):
mmu-miR-466a-3p, mmu-miR-1896, mmu-miR-3098-3p, mmu-miR-129-2-3p, mmu-miR-329-3p, mmu-miR-544-3p, mmu-miR-3064-5p, mmu-miR-466d-5p, mmu-miR-758-3p, mmu-miR-223-3p, mmu-miR-3089-5p, mmu-miR-466i-5p, mmu-miR-466i-3p, mmu-miR-467g, mmu-miR-379-5p, mmu-miR-669f-3p, mmu-miR-149-5p, mmu-miR-298-5p, mmu-miR-1839-5p, mmu-miR-3085-3p, mmu-miR-590-3p, mmu-miR-129-1-3p, mmu-miR-5120, mmu-miR-212-3p, mmu-miR-1954,
mmu-miR-186-5p, mmu-miR-122-5p, mmu-miR-1892, mmu-miR-124-3p, mmu-miR-683, mmu-miR-3083-5p, mmu-miR-1967, mmu-miR-466e-3p, mmu-miR-15a-5p, mmu-miR-30e-5p, mmu-miR-3473b, mmu-miR-466n-3p, mmu-miR-466k, mmu-miR-669m-3p, mmu-miR-466f-3p, mmu-miR-9-5p, mmu-miR-466d-3p, mmu-miR-1195, mmu-let-7b-5p, mmu-miR-1199-5p, mmu-miR-1193-5p, mmu-miR-297b-3p, mmu-miR-203-3p, mmu-miR-24-3p, mmu-miR-362-5p,
mmu-miR-466l-5p, mmu-miR-129-5p, mmu-miR-335-3p, mmu-miR-582-5p, mmu-miR-467f, mmu-miR-132-3p, mmu-miR-709, mmu-miR-804, mmu-miR-378a-3p, mmu-miR-362-3p
